GDP-D-glucose phosphorylase activity
Drosophila melanogaster, Gene Ontology annotations

Catalysis of the reaction: GDP-alpha-D-glucose + phosphate = alpha-D-glucose-1-phosphate + GDP.

Identifier: GO:0080048
Synonyms: GDP:glucose-1-phosphate guanyltransferase activity; glucose-1-phosphate guanylyltransferase (GDP) activity
Parent terms: is a guanylyltransferase activity
Aspect: molecular function
Evidence codes: IBA biological aspect of ancestor; IEA electronic annotation

Genes annotated directly (1):
- CG3552 (uncharacterized protein): enables, IEA; IBA
